Organism: Homo sapiens
Source: Probes & Drugs

Targets (11):
- HTR1A (5-hydroxytryptamine receptor 1A): biochemical pActivity 6.96; cellular pActivity 7.68
- ADRB1 (adrenoceptor beta 1): cellular pActivity 9.24
- ALDH1A1 (aldehyde dehydrogenase 1 family member A1): biochemical pActivity 4.45
- KMT2A (lysine methyltransferase 2A): biochemical pActivity 4.4
- CYP1A2 (cytochrome P450 family 1 subfamily A member 2): biochemical pActivity 4.6
- ADRB2 (adrenoceptor beta 2): cellular pActivity 8.89
- BLM (BLM RecQ like helicase): biochemical pActivity 4.1
- HTR1B (5-hydroxytryptamine receptor 1B): antagonist; biochemical pActivity 8.1
- ADRB3 (adrenoceptor beta 3): cellular pActivity 7.38
- LMNA (lamin A/C): biochemical pActivity 6.35
- MEN1 (menin 1): biochemical pActivity 4.4

Compound: (S)-(-)-Pindolol
